Curated Gene Ontology annotations of one organism
Evidence codes: ISS sequence or structural similarity

host cell cytoplasm (cellular component, GO:0030430)
- rep (Replicase polyprotein 1ab): located in, ISS
- 1a (Replicase polyprotein 1a): located in, ISS

host cell endoplasmic reticulum (cellular component, GO:0044165)
- rep: located in, ISS
- 1a: located in, ISS

host cell endoplasmic reticulum membrane (cellular component, GO:0044167)
- 1a: located in, ISS

ATP hydrolysis activity (molecular function, GO:0016887)
- rep: enables, ISS

cysteine-type deubiquitinase activity (molecular function, GO:0004843)
- rep: enables, ISS
- 1a: enables, ISS

methyltransferase cap1 activity (molecular function, GO:0004483)
- rep: enables, ISS

Organism: Avian infectious bronchitis virus (strain M41)
